microRNA set: CCS
Species: Homo sapiens
Database: miEAA, NPInter mature

microRNAs (10):
- hsa-miR-637
- hsa-miR-646
- hsa-miR-541-3p
- hsa-miR-4261
- hsa-miR-145-3p
- hsa-miR-490-3p
- hsa-miR-552-3p
- hsa-miR-654-3p
- hsa-miR-296-3p
- hsa-miR-188-3p
